Organism: Homo sapiens
Source: Harmonizome dataset TargetScan Predicted Nonconserved microRNA Targets
Set type: microRNA
Association: target gene-microRNA associations predicted using nonconserved miRNA seed sequences
Measurement: association by computational motif search

Genes (53):
- CALHM5 (calcium homeostasis modulator family member 5)
- DERA (deoxyribose-phosphate aldolase)
- MSH3 (mutS homolog 3)
- TMEM135 (transmembrane protein 135)
- NDUFV2 (NADH:ubiquinone oxidoreductase core subunit V2)
- SUN1 (Sad1 and UNC84 domain containing 1)
- PHF20L1 (PHD finger protein 20 like 1)
- EIF5AL1 (eukaryotic translation initiation factor 5A like 1)
- BZW1 (basic leucine zipper and W2 domains 1)
- NMNAT3 (nicotinamide nucleotide adenylyltransferase 3)
- ANKHD1 (ankyrin repeat and KH domain containing 1)
- CPNE3 (copine 3)
- KLHL2 (kelch like family member 2)
- MAGI1 (membrane associated guanylate kinase, WW and PDZ domain containing 1)
- LRIT2 (leucine rich repeat, Ig-like and transmembrane domains 2)
- MNX1 (motor neuron and pancreas homeobox 1)
- RHOQ (ras homolog family member Q)
- KIAA1671 (KIAA1671)
- TRUB2 (TruB pseudouridine synthase family member 2)
- FBXL14 (F-box and leucine rich repeat protein 14)
- UBE2J1 (ubiquitin conjugating enzyme E2 J1)
- ZNF347 (zinc finger protein 347)
- ARMC10 (armadillo repeat containing 10)
- ZFP64 (ZFP64 zinc finger protein)
- NDFIP1 (Nedd4 family interacting protein 1)
- KRTAP13-2 (keratin associated protein 13-2)
- GATC (glutamyl-tRNA amidotransferase subunit C)
- NRCAM (neuronal cell adhesion molecule)
- OR2H1 (olfactory receptor family 2 subfamily H member 1)
- RGMB (repulsive guidance molecule BMP co-receptor b)
- NDRG1 (N-myc downstream regulated 1)
- ACSL6 (acyl-CoA synthetase long chain family member 6)
- ZNF275 (zinc finger protein 275)
- ASB1 (ankyrin repeat and SOCS box containing 1)
- TRIP11 (thyroid hormone receptor interactor 11)
- GNA13 (G protein subunit alpha 13)
- DDHD2 (DDHD domain containing 2)
- LPL (lipoprotein lipase)
- PPP1R3C (protein phosphatase 1 regulatory subunit 3C)
- JAG2 (jagged canonical Notch ligand 2)
- WWTR1 (WW domain containing transcription regulator 1)
- SYNC (syncoilin, intermediate filament protein)
- DNAJC1 (DnaJ heat shock protein family (Hsp40) member C1)
- HMG20A (high mobility group 20A)
- STAT6 (signal transducer and activator of transcription 6)
- GNPAT (glyceronephosphate O-acyltransferase)
- LENG8 (leukocyte receptor cluster member 8)
- CAPZA1 (capping actin protein of muscle Z-line subunit alpha 1)
- OPTN (optineurin)
- ETAA1 (ETAA1 activator of ATR kinase)
- PHACTR2 (phosphatase and actin regulator 2)
- SYNGR1 (synaptogyrin 1)
- RAB3B (RAB3B, member RAS oncogene family)

Gene set: hsa-miR-1277
microRNA 1277. microRNAs (miRNAs) are short (20-24 nt) non-coding RNAs that are involved in post-transcriptional regulation of gene expression in multicellular organisms by affecting both the stability and translation of mRNAs. miRNAs are transcribed by RNA polymerase II as part of capped and polyadenylated primary transcripts (pri-miRNAs) that can be either protein-coding or non-coding. The primary transcript is cleaved by the Drosha ribonuclease III enzyme to produce an approximately 70-nt stem-loop precursor miRNA (pre-miRNA), which is further cleaved by the cytoplasmic Dicer ribonuclease to generate the mature miRNA and antisense miRNA star (miRNA*) products. The mature miRNA is incorporated into a RNA-induced silencing complex (RISC), which recognizes target mRNAs through imperfect base pairing with the miRNA and most commonly results in translational inhibition or destabilization of the target mRNA. The RefSeq represents the predicted microRNA stem-loop. [provided by RefSeq, Sep 2009] (NCBI Entrez Gene Database, 100302214)
Link: http://www.targetscan.org/cgi-bin/targetscan/vert_70/targetscan.cgi?mirg=hsa-miR-1277
